Organism: Homo sapiens
Source: ChEA3 tissue library, muscle
Content: genes co-expressed with the factor in samples of this tissue

Co-expressed genes (300):
HOXB5, BORA, BRD2, C9orf40, MELK, NCAPG2, GTF2F1, HOXB8, FOXG1, HOXA1, NFYA, HOXC13, CDCA5, ERCC6L, ZWINT, EIF4A3, KPNA2, UBE2C, DDIAS, SNRPB, H2AZ1, RFC3, FANCA, RFWD3, CDK1,
RAD54L, NUF2, HOXB9, DTL, SRRT, CDC45, EXO1, C8orf33, RUMY2, ISL2, ZNF296, RNASEH2A, MTFR2, HNRNPF, ASF1B, CDT1, FANCG, FEN1, CTR9, GLA, PCNA, CDC6, EOMES, INSM1, FBXO5,
RECQL4, NEMP1, DCLRE1B, MIS18A, ALYREF, NUSAP1, NMU, ZNF705A, NUDT11, TRAIP, C1DP2, FANCI, AL008723.1, PMAIP1, PSMC3IP, RPS2, DBR1, GBX2, UBE2SP2, TIMELESS, CDC20, FAM90A27P, ZNHIT6, RP11-440D17.5, PRC1,
RUMY4, ZNF705D, RAD51AP1, BLM, THOC3, PNP, KLF18, FAM90A10, CDK2, ZNF705EP, ELOVL4, RFPL3S, ODC1, ARL6IP6, RUMY1, TUBB4B, RP11-423H2.1, TCF19, PRSS58, ZSCAN5C, PRR23D2, NCAPD3, ZNF217, DEFB119, RAET1K,
PKMYT1, NEIL3, SCML2, RP11-435F17.3, RFC5, KIFC1, FAM90A25P, DIS3, CENPH, B3GALNT2P1, NCAPG, MAD2L1, RBMXP4, NEUROG2, RBBP6, NT5C1B, USP1, ARL6IP1, AC073135.3, HMX1, POLA2, CENPU, HOXB7, PRR23D1, TRIM51CP,
ZNF705G, ZSCAN5DP, HOXD13, ILF2, FAM90A17, OXSR1, TRIM49C, CDC7, NCAPH, NUP50, CDKN2A, TRIM64FP, RFPL1, SOX9, TRIM64, DLX4, TP73, POC1A, CTC-360J11.5, ZNF280A, ZSCAN4, KRT19P1, RP11-60C6.8, RP11-366M4.8, RP11-123G9.1,
TAF4B, NXF1, CCNE2, RRM1, PLAC1, RP11-56P9.4, EME1, SRSF8, PTBP1, UBE2S, RP11-432M8.2, KHDC1P1, STARP1, NT5C1B-RDH14, HNRNPA1, FRG2B, TRIM51BP, FAM90A28P, XRCC6, ARF1, PRAMEF36P, TRIM43, TRIM51, RP11-321E2.13, SLBP,
CHTF18, KHDC1L, ZIC2, PRAMEF26, RFPL2, TRIM43B, PRAMEF9, RP11-366M4.14, NLRP4, PRAMEF33, CENPW, RAD18, TPRX1, TICRR, TPRX2, TRIM53CP, CCNA1, GPRIN1, AC073135.2, RPL7A, YTHDF2, TRIM43CP, BARHL2, MCM10, CTB-25J19.1,
PRAMEF8, FAM90A2P, PABPN1, TAS2R2, TRIM48, PRAMEF13, CDC25A, RP11-554D14.4, PRAMEF25, RP11-60C6.5, EXOSC10, FRG2, RP11-432M8.17, SLC34A2, PRAMEF15, RP11-257K9.8, BIRC5, ZNF214, DDX12P, RFPL4B, HOXB2, NKRF, ARC, U2AF2, TRIM51EP,
ZIC5, HNRNPCL2, RP5-862P8.2, TRIM51DP, MBD3L5, GMNN, MASTL, RP11-432M8.11, C1DP3, RP11-265D19.6, KIF4A, CTD-2132H18.5, CSNK1E, RPL7P35, ALPG, ULBP3, RRP1B, TRIM49B, CTC-512J14.5, SNRPA, DHFR, RNF138, PRPS2, HNRNPCL3, STIL,
MCM4, AURKB, CTD-2325A15.3, PRAMEF20, LIG1, RP11-432M8.13, RFC2, RPL4, RP11-432M8.8, GSTM3P1, NEK2, CTC-360J11.6, GGH, TRIM51HP, IQGAP3, TRIM36, PRAMEF28P, MZT1, RP11-366M4.19, HAUS6, RP11-60C6.6, HMMR, HASPIN, ARHGAP19, ZWILCH,
RP11-56P9.11, NECTIN3, PRPF19, SLC10A4, CENPM, TMEFF2, RPS4X, AVPI1, RRM2, TRIM51G, RP11-506B6.7, EMBP1, PRAMEF6, PRELID3BP4, PACC1, PRAMEF14, DEPDC1, SMARCD1, PLK4, PYGL, API5, PRR14, RCC2, EOLA2, KIF11

Transcription factor: HOXB6 (homeobox B6)
